Organism: Homo sapiens
Source: Biocyc, Enrichment Map gene sets

Genes (2):
- GSTO1 (glutathione S-transferase omega 1)
- GLRX (glutaredoxin)

Pathway: ascorbate recycling (cytosolic)
Identifier: PWY-6370
